# hereditary spastic paraplegia 18

Organism: Rattus norvegicus
Source: Rat Genome Database disease ontology annotations
Evidence codes: ISO sequence orthology

A hereditary spastic paraplegia that has material basis in mutation in the ERLIN2 gene on chromosome 8p11.

Genes annotated directly (1):
- Erlin2 (ER lipid raft associated 2): ISO from CTD; ISO from ClinVar PMID:25741868

Identifier: DOID:0110771
Synonyms: SPG18
Parent terms: is a hereditary spastic paraplegia
Child terms with annotated genes: hereditary spastic paraplegia 18A (1); hereditary spastic paraplegia 18B (1)
